GO term: protein-DNA complex assembly
Species: Drosophila melanogaster
Database: Gene Ontology annotations
Description: The aggregation, arrangement and bonding together of proteins and DNA molecules to form a protein-DNA complex.
Identifier: GO:0065004
Synonyms: DNA-protein complex assembly
Parent terms: is a protein-containing complex assembly; is a protein-DNA complex organization
Child terms with annotated genes: DNA recombinase assembly (3); nucleotide-excision repair, preincision complex assembly (1); nucleosome assembly (98); transcription preinitiation complex assembly (22); DNA replication preinitiation complex assembly (2)
Aspect: biological process
Evidence codes: IDA direct assay

Genes annotated directly (3):
- Pbp95 (PSEA-binding protein 95kD): involved in, IDA PMID:14966271; IDA PMID:9488474
- Pbp49 (PSEA-binding protein 49kD): involved in, IDA PMID:14966271; IDA PMID:9488474
- Pbp45 (PSEA-binding protein 45kD): involved in, IDA PMID:14966271; IDA PMID:9488474

Further genes annotated to more specific terms (126):
- Bdp1 (B double prime 1)
- BigH1 (Histone H1 variant BigH1)
- Brf (Brf RNA polymerase III subunit)
- Caf1-105 (Chromatin assembly factor 1, p105 subunit)
- Caf1-180 (Chromatin assembly factor 1, p180 subunit)
- Cdc45 (Cell division cycle 45)
- CG3708 (uncharacterized protein)
- CG5815 (uncharacterized protein)
- Df31 (Decondensation factor 31)
- dup (double parked)
- enok (enoki mushroom)
- His1:CG31617 (histone H1)
- His1:CG33801 (histone H1)
- His1:CG33804 (histone H1)
- His1:CG33807 (histone H1)
- His1:CG33810 (histone H1)
- His1:CG33813 (histone H1)
- His1:CG33816 (histone H1)
- His1:CG33819 (histone H1)
- His1:CG33822 (histone H1)
- His1:CG33825 (histone H1)
- His1:CG33828 (histone H1)
- His1:CG33831 (histone H1)
- His1:CG33834 (histone H1)
- His1:CG33837 (histone H1)
- His1:CG33840 (histone H1)
- His1:CG33843 (histone H1)
- His1:CG33846 (histone H1)
- His1:CG33849 (histone H1)
- His1:CG33852 (histone H1)
- His1:CG33855 (histone H1)
- His1:CG33858 (histone H1)
- His1:CG33861 (histone H1)
- His1:CG33864 (histone H1)
- His2A:CG31618 (histone H2A)
- His2A:CG33808 (histone H2A)
- His2A:CG33814 (histone H2A)
- His2A:CG33817 (histone H2A)
- His2A:CG33820 (histone H2A)
- His2A:CG33823 (histone H2A)
- His2A:CG33826 (histone H2A)
- His2A:CG33829 (histone H2A)
- His2A:CG33832 (histone H2A)
- His2A:CG33835 (histone H2A)
- His2A:CG33838 (histone H2A)
- His2A:CG33841 (histone H2A)
- His2A:CG33844 (histone H2A)
- His2A:CG33847 (histone H2A)
- His2A:CG33850 (histone H2A)
- His2A:CG33862 (histone H2A)
- His2A:CG33865 (histone H2A)
- His3.3A (Histone H3.3A)
- His3:CG31613 (histone H3)
- His3:CG33803 (histone H3)
- His3:CG33806 (histone H3)
- His3:CG33809 (histone H3)
- His3:CG33812 (histone H3)
- His3:CG33815 (histone H3)
- His3:CG33818 (histone H3)
- His3:CG33821 (histone H3)
- His3:CG33824 (histone H3)
- His3:CG33827 (histone H3)
- His3:CG33830 (histone H3)
- His3:CG33833 (histone H3)
- His3:CG33836 (histone H3)
- His3:CG33839 (histone H3)
- His3:CG33842 (histone H3)
- His3:CG33845 (histone H3)
- His3:CG33848 (histone H3)
- His3:CG33851 (histone H3)
- His3:CG33854 (histone H3)
- His3:CG33857 (histone H3)
- His3:CG33860 (histone H3)
- His3:CG33863 (histone H3)
- His3:CG33866 (histone H3)
- His4:CG31611 (histone H4)
- His4:CG33869 (histone H4)
- His4:CG33871 (histone H4)
- His4:CG33873 (histone H4)
- His4:CG33875 (histone H4)
- His4:CG33877 (histone H4)
- His4:CG33879 (histone H4)
- His4:CG33881 (histone H4)
- His4:CG33883 (histone H4)
- His4:CG33885 (histone H4)
- His4:CG33887 (histone H4)
- His4:CG33889 (histone H4)
- His4:CG33891 (histone H4)
- His4:CG33893 (histone H4)
- His4:CG33895 (histone H4)
- His4:CG33897 (histone H4)
- His4:CG33899 (histone H4)
- His4:CG33901 (histone H4)
- His4:CG33903 (histone H4)
- His4:CG33905 (histone H4)
- His4:CG33907 (histone H4)
- His4:CG33909 (histone H4)
- His4r (Histone H4 replacement)
- M1BP (Motif 1 Binding Protein)
- mei-W68 (meiotic W68)
- mia (meiosis I arrest)
- mil (milkah)
- Nap1 (Nucleosome assembly protein 1)
- NC2beta (Negative Cofactor 2beta)
- P32 (P32)
- Polr1E (RNA polymerase I subunit E)
- Saf6 (SAGA factor-like TAF6)
- Set (Set)
- spn-A (spindle A)
- spn-D (spindle D)
- Taf1 (TBP-associated factor 1)
- Taf11 (TBP-associated factor 11)
- Taf12 (TBP-associated factor 12)
- TAF1B (TATA box-binding protein-associated factor RNA polymerase I subunit B)
- Taf2 (TBP-associated factor 2)
- Taf6 (TBP-associated factor 6)
- Taf7 (TBP-associated factor 7)
- Taf9 (TBP-associated factor 9)
- Tbp (TATA binding protein)
- Tfb5 (Transcription factor B5)
- TfIIA-L (Transcription factor IIA L)
- TfIIA-S (Transcription-factor-IIA-S)
- TfIIA-S-2 (TfIIA-S-2)
- TfIIB (Transcription factor IIB)
- TfIIEalpha (Transcription factor IIEalpha)
- TfIIEbeta (Transcription factor IIEbeta)
